Organism: Homo sapiens
Source: Gene Ontology annotations
Aspect: biological process
Evidence codes: IDA direct assay; IMP mutant phenotype

Genes annotated directly (3):
- BIRC2 (baculoviral IAP repeat containing 2): involved in, IDA (has input RIPK1; has input RIPK2; has input RIPK3; has input UniProtKB:P57078) PMID:21931591
- GABARAP (GABA type A receptor-associated protein): involved in, IMP PMID:25684205
- IP6K2 (inositol hexakisphosphate kinase 2): acts upstream of or within, IDA (has input TTI1) PMID:24657168

GO term: positive regulation of protein K48-linked ubiquitination
Any process that activates or increases the frequency, rate or extent of protein K48-linked ubiquitination.
Identifier: GO:1902524
Synonyms: positive regulation of protein K48-linked polyubiquitination; up regulation of protein K48-linked polyubiquitination; up regulation of protein K48-linked ubiquitination; up-regulation of protein K48-linked polyubiquitination; up-regulation of protein K48-linked ubiquitination; upregulation of protein K48-linked polyubiquitination
Parent terms: is a regulation of protein K48-linked ubiquitination; is a positive regulation of protein polyubiquitination
Regulates: positively regulates protein K48-linked ubiquitination
